Organism: Homo sapiens
Source: Enrichr library Rummagene transcription factors
Set type: gene sets mined from supplementary tables of open-access papers
Resource: https://rummagene.com/

Genes (32):
POLR2K, IL18, IFNB1, POLR2L, IKBKE, IRF7, POLR2F, POLR3F, POLR3E, NFKBIA, CGAS, POLR2H, CCL4, CCL4L2, POLR3A, CHUK, STING1, POLR1C, NFKB1, RIPK1, IKBKB, ADAR, POLR3C, IL6, CCL4L1,
POLR3H, POLR3B, CCL5, TBK1, RIPK3, POLR3G, POLR3D

Set: PMC8144624-41598 2021 90212 MOESM7 ESM.xlsx-apla04623 CYT DNA LPS-Gene ID KEGG IRF6
Study: PMC8144624
